CLCN4 (Homo sapiens): relations recorded in MSigDB transcription factor motif sets

CLCN4 has its expression controlled by ATF3; CREB1.